Organism: Drosophila melanogaster
Source: Gene Ontology annotations
Aspect: biological process
Evidence codes: IBA biological aspect of ancestor

Genes annotated directly (1):
- Btnd (Biotinidase): involved in, IBA

GO term: biotin metabolic process
The chemical reactions and pathways involving biotin, cis-tetrahydro-2-oxothieno(3,4-d)imidazoline-4-valeric acid; the (+) enantiomer is very widely distributed in cells and serves as a carrier in a number of enzymatic beta-carboxylation reactions.
Identifier: GO:0006768
Synonyms: biotin metabolism; vitamin B7 metabolic process; vitamin B7 metabolism; vitamin H metabolic process; vitamin H metabolism
Parent terms: is a sulfur compound metabolic process; is a monocarboxylic acid metabolic process
